CARD domain binding
Danio rerio, Gene Ontology annotations

Binding to a CARD (N-terminal caspase recruitment) domain, a protein-protein interaction domain that belongs to the death domain-fold superfamily. These protein molecule families are similar in structure with each consisting of six or seven anti-parallel alpha-helices that form highly specific homophilic interactions between signaling partners. CARD exists in the N-terminal prodomains of several caspases and in apoptosis-regulatory proteins and mediates the assembly of CARD-containing proteins that participate in activation or suppression of CARD carrying members of the caspase family.

Identifier: GO:0050700
Parent terms: is a protein domain specific binding
Aspect: molecular function
Evidence codes: ISS sequence or structural similarity

Genes annotated directly (1):
- nod1 (nucleotide-binding oligomerization domain containing 1): enables, ISS PMID:26079944
